KEGG_TOLL_LIKE_RECEPTOR_SIGNALING_PATHWAY
Homo sapiens, MSigDB 2026.2.Hs, KEGG legacy pathways

Toll-like receptor signaling pathway. Specific families of pattern recognition receptors are responsible for detecting microbial pathogens and generating innate immune responses. Toll-like receptors (TLRs) are membrane-bound receptors identified as homologs of Toll in Drosophila. Mammalian TLRs are expressed on innate immune cells, such as macrophages and dendritic cells, and respond to the membrane components of Gram-positive or Gram-negative bacteria. Pathogen recognition by TLRs provokes rapid activation of innate immunity by inducing production of proinflammatory cytokines and upregulation of costimulatory molecules. TLR signaling pathways are separated into two groups: a MyD88-dependent pathway that leads to the production of proinflammatory cytokines with quick activation of NF-{kappa}B and MAPK, and a MyD88-independent pathway associated with the induction of IFN-beta and IFN-inducible genes, and maturation of dendritic cells with slow activation of NF-{kappa}B and MAPK.

Exact source: hsa04620

Members (102):
- AKT1 (AKT serine/threonine kinase 1)
- AKT2 (AKT serine/threonine kinase 2)
- AKT3 (AKT serine/threonine kinase 3)
- CASP8 (caspase 8)
- CCL3 (C-C motif chemokine ligand 3)
- CCL4 (C-C motif chemokine ligand 4)
- CCL5 (C-C motif chemokine ligand 5)
- CD14 (CD14 molecule)
- CD40 (CD40 molecule)
- CD80 (CD80 molecule)
- CD86 (CD86 molecule)
- CHUK (component of inhibitor of nuclear factor kappa B kinase complex)
- CTSK (cathepsin K)
- CXCL10 (C-X-C motif chemokine ligand 10)
- CXCL11 (C-X-C motif chemokine ligand 11)
- CXCL8 (C-X-C motif chemokine ligand 8)
- CXCL9 (C-X-C motif chemokine ligand 9)
- FADD (Fas associated via death domain)
- FOS (Fos proto-oncogene, AP-1 transcription factor subunit)
- IFNA1 (interferon alpha 1)
- IFNA10 (interferon alpha 10)
- IFNA13 (interferon alpha 13)
- IFNA14 (interferon alpha 14)
- IFNA16 (interferon alpha 16)
- IFNA17 (interferon alpha 17)
- IFNA2 (interferon alpha 2)
- IFNA21 (interferon alpha 21)
- IFNA4 (interferon alpha 4)
- IFNA5 (interferon alpha 5)
- IFNA6 (interferon alpha 6)
- IFNA7 (interferon alpha 7)
- IFNA8 (interferon alpha 8)
- IFNAR1 (interferon alpha and beta receptor subunit 1)
- IFNAR2 (interferon alpha and beta receptor subunit 2)
- IFNB1 (interferon beta 1)
- IKBKB (inhibitor of nuclear factor kappa B kinase subunit beta)
- IKBKE (inhibitor of nuclear factor kappa B kinase subunit epsilon)
- IKBKG (inhibitor of nuclear factor kappa B kinase regulatory subunit gamma)
- IL12A (interleukin 12A)
- IL12B (interleukin 12B)
- IL1B (interleukin 1 beta)
- IL6 (interleukin 6)
- IRAK1 (interleukin 1 receptor associated kinase 1)
- IRAK4 (interleukin 1 receptor associated kinase 4)
- IRF3 (interferon regulatory factor 3)
- IRF5 (interferon regulatory factor 5)
- IRF7 (interferon regulatory factor 7)
- JUN (Jun proto-oncogene, AP-1 transcription factor subunit)
- LBP (lipopolysaccharide binding protein)
- LY96 (lymphocyte antigen 96)
- MAP2K1 (mitogen-activated protein kinase kinase 1)
- MAP2K2 (mitogen-activated protein kinase kinase 2)
- MAP2K3 (mitogen-activated protein kinase kinase 3)
- MAP2K4 (mitogen-activated protein kinase kinase 4)
- MAP2K6 (mitogen-activated protein kinase kinase 6)
- MAP2K7 (mitogen-activated protein kinase kinase 7)
- MAP3K7 (mitogen-activated protein kinase kinase kinase 7)
- MAP3K8 (mitogen-activated protein kinase kinase kinase 8)
- MAPK1 (mitogen-activated protein kinase 1)
- MAPK10 (mitogen-activated protein kinase 10)
- MAPK11 (mitogen-activated protein kinase 11)
- MAPK12 (mitogen-activated protein kinase 12)
- MAPK13 (mitogen-activated protein kinase 13)
- MAPK14 (mitogen-activated protein kinase 14)
- MAPK3 (mitogen-activated protein kinase 3)
- MAPK8 (mitogen-activated protein kinase 8)
- MAPK9 (mitogen-activated protein kinase 9)
- MYD88 (MYD88 innate immune signal transduction adaptor)
- NFKB1 (nuclear factor kappa B subunit 1)
- NFKBIA (NFKB inhibitor alpha)
- PIK3CA (phosphatidylinositol-4,5-bisphosphate 3-kinase catalytic subunit alpha)
- PIK3CB (phosphatidylinositol-4,5-bisphosphate 3-kinase catalytic subunit beta)
- PIK3CD (phosphatidylinositol-4,5-bisphosphate 3-kinase catalytic subunit delta)
- PIK3CG (phosphatidylinositol-4,5-bisphosphate 3-kinase catalytic subunit gamma)
- PIK3R1 (phosphoinositide-3-kinase regulatory subunit 1)
- PIK3R2 (phosphoinositide-3-kinase regulatory subunit 2)
- PIK3R3 (phosphoinositide-3-kinase regulatory subunit 3)
- PIK3R5 (phosphoinositide-3-kinase regulatory subunit 5)
- RAC1 (Rac family small GTPase 1)
- RELA (RELA proto-oncogene, NF-kB subunit)
- RIPK1 (receptor interacting serine/threonine kinase 1)
- SPP1 (secreted phosphoprotein 1)
- STAT1 (signal transducer and activator of transcription 1)
- TAB1 (TGF-beta activated kinase 1 (MAP3K7) binding protein 1)
- TAB2 (TGF-beta activated kinase 1 (MAP3K7) binding protein 2)
- TBK1 (TANK binding kinase 1)
- TICAM1 (TIR domain containing adaptor molecule 1)
- TICAM2 (TIR domain containing adaptor molecule 2)
- TIRAP (TIR domain containing adaptor protein)
- TLR1 (toll like receptor 1)
- TLR2 (toll like receptor 2)
- TLR3 (toll like receptor 3)
- TLR4 (toll like receptor 4)
- TLR5 (toll like receptor 5)
- TLR6 (toll like receptor 6)
- TLR7 (toll like receptor 7)
- TLR8 (toll like receptor 8)
- TLR9 (toll like receptor 9)
- TNF (tumor necrosis factor)
- TOLLIP (toll interacting protein)
- TRAF3 (TNF receptor associated factor 3)
- TRAF6 (TNF receptor associated factor 6)
